programmed cell death involved in cell development
Drosophila melanogaster, Gene Ontology annotations

The activation of endogenous cellular processes that result in the death of a cell as part of its development.

Identifier: GO:0010623
Parent terms: is a programmed cell death; is a cellular developmental process; part of cell development
Child terms with annotated genes: larval midgut cell programmed cell death (25); ectopic germ cell programmed cell death (12); nurse cell apoptotic process (11); retinal cell programmed cell death (15)
Aspect: biological process
Evidence codes: IEA electronic annotation; IMP mutant phenotype

Genes annotated directly (11):
- AIF (Apoptosis inducing factor): involved in, IMP PMID:18309327
- CG11700 (uncharacterized protein): involved in, IEA
- Dcp-1 (Death caspase-1): involved in, IMP PMID:16980627
- Debcl (Death executioner Bcl-2): involved in, IMP PMID:19088092
- Drice (Death related ICE-like caspase): involved in, IMP PMID:16980627
- Dronc (Death regulator Nedd2-like caspase): involved in, IMP PMID:16980627
- Fhos (Formin homology 2 domain containing): involved in, IMP PMID:22422652
- grim (grim): involved in, IMP PMID:23519152
- skl (sickle): involved in, IMP PMID:23519152
- Ubi-p5E (Ubiquitin-5E): involved in, IEA
- Ubi-p63E (Ubiquitin-63E): involved in, IEA

Shown not to apply (1):
- RYBP (Ring and YY1 Binding Protein): involved in, IMP PMID:19255589

Further genes annotated to more specific terms (53):
lola Atg6 Mdh2 EndoG DNaseII spin Atg2 Atg16 hpo Atg18a Vps15 Atg7 arm lok Dark Atg8a p53 cathD shi Dp Ptp52F hid Tre1 Uba1 Delta
TER94 sav S wun2 out BRWD3 Chc Atg12 Atg5 raptor Atg9 rpr Drep1 N Buffy HtrA2 Pi3K59F Atg13 Atg1 mTor Atg101 rst Atg17 aPKC Strica
Pink1 ec wun
